Organism: Homo sapiens
Source: miEAA, NPInter mature

microRNAs (11):
- hsa-miR-1237-3p
- hsa-miR-18a-3p
- hsa-miR-200a-3p
- hsa-miR-200b-3p
- hsa-miR-29a-3p
- hsa-miR-4311
- hsa-miR-4327
- hsa-miR-517-5p
- hsa-miR-548t-5p
- hsa-miR-595
- hsa-miR-648

microRNA set: FNDC5
